Organism: Gallus gallus
Source: Gene Ontology annotations
Aspect: biological process
Evidence codes: IEA electronic annotation

Genes annotated directly (2):
- LNPK (lunapark, ER junction formation factor): involved in, IEA
- RAB3GAP2 (RAB3 GTPase activating non-catalytic protein subunit 2): involved in, IEA

GO term: positive regulation of endoplasmic reticulum tubular network organization
Any process that activates or increases the frequency, rate or extent of endoplasmic reticulum tubular network organization.
Identifier: GO:1903373
Synonyms: positive regulation of endoplasmic reticulum tubular network organisation; positive regulation of ER tubular network organisation; positive regulation of ER tubular network organization; up regulation of endoplasmic reticulum tubular network organisation; up regulation of endoplasmic reticulum tubular network organization; up regulation of ER tubular network organisation
Parent terms: is a positive regulation of organelle organization; is a regulation of endoplasmic reticulum tubular network organization
Regulates: positively regulates endoplasmic reticulum tubular network organization
